# abnormal testis size

Organism: Mus musculus
Source: Mouse Genome Informatics, Mammalian Phenotype annotations of single-gene genotypes
Further genes annotated only to more specific terms: 876

anomaly in the size of the male reproductive glands

Genes whose perturbation gives this phenotype (5):
- Atm (ataxia telangiectasia mutated): Atm<tm1Awb>/Atm<+> PMID:24532689
- Fshr (follicle stimulating hormone receptor): Fshr<tm1Saco>/Fshr<tm1Saco> PMID:9811848
- jg (jagged tail): jg/jg
- Rad50 (RAD50 double strand break repair protein): Atm<tm1Awb>/Atm<+> PMID:24532689
- Tsc22d3 (TSC22 domain family, member 3): Tsc22d3<tm1.1Ric>/Y PMID:22110132

Identifier: MP:0004849
Synonyms: abnormal testes size
Parent terms: is a abnormal testis morphology
Child terms with annotated genes: small testis (798); enlarged testis (97); abnormal testis weight (360)
